# bacterial pneumonia

Organism: Xenopus tropicalis
Source: Alliance of Genome Resources disease annotations
Evidence codes: IEA electronic annotation

A pneumonia involving inflammation of the lungs caused by bacteria.

Associated genes (43):
- LOC101734099 (complement C3): marker via orthology, IEA based on C3 (Hsa); IEA based on C3 (Rno)
- cxcl2 (C-X-C motif chemokine ligand 2): marker via orthology, IEA based on Cxcl1 (Rno)
- XB5952892 (uncharacterized XB5952892): marker via orthology, IEA based on SFTPD (Hsa), Sftpd (Rno)
- cat.2 (catalase, gene 2): implicated via orthology, IEA based on Cat (Rno)
- cxcl8b.2 (C-X-C motif chemokine ligand 8b gene 2): marker via orthology, IEA based on Cxcl2 (Rno), Cxcl3 (Rno)
- LOC100492134 (complement C3): marker via orthology, IEA based on C3 (Hsa); IEA based on C3 (Rno)
- bpil (bactericidal permeability increasing protein like): implicated via orthology, IEA based on LBP (Hsa)
- apcs.2 (amyloid P component, serum, gene 2): marker via orthology, IEA based on CRP (Hsa)
- cxcl8a.2 (C-X-C motif chemokine ligand 8a gene 2): marker via orthology, IEA based on Cxcl2 (Rno), Cxcl3 (Rno)
- mmp9.2 (matrix metallopeptidase 9 gene 2): marker via orthology, IEA based on MMP9 (Hsa)
- pecam1 (platelet and endothelial cell adhesion molecule 1): marker via orthology, IEA based on Pecam1 (Rno)
- LOC100496055 (pulmonary surfactant-associated protein D): marker via orthology, IEA based on SFTPD (Hsa), Sftpd (Rno)
- sftpa (surfactant, pulmonary-associated protein A): marker via orthology, IEA based on Sftpa1 (Rno)
- crp.2 (C-reactive protein, pentraxin-related, gene 2): marker via orthology, IEA based on CRP (Hsa)
- LOC100485927 (toll-like receptor 2 type-2): implicated via orthology, IEA based on Tlr2 (Rno)
- LOC100497914 (complement C3): marker via orthology, IEA based on C3 (Hsa); IEA based on C3 (Rno)
- pdpn (podoplanin): marker via orthology, IEA based on Pdpn (Rno)
- f2 (coagulation factor II, thrombin): marker via orthology, IEA based on F2 (Rno)
- sftpa1 (surfactant protein A1): marker via orthology, IEA based on Sftpa1 (Rno)
- epx (eosinophil peroxidase): marker via orthology, IEA based on MPO (Hsa)
- sftpc (surfactant, pulmonary-associated protein C): marker via orthology, IEA based on Sftpc (Rno)
- XB5889249 (provisional ortholog of toll like receptor 1): implicated via orthology, IEA based on Tlr6 (Rno)
- LOC100491968 (complement C3): marker via orthology, IEA based on C3 (Hsa); IEA based on C3 (Rno)
- tlr6 (toll like receptor 6): implicated via orthology, IEA based on Tlr6 (Rno)
- csf3 (colony stimulating factor 3): implicated via orthology, IEA based on CSF3 (Hsa) | marker via orthology, IEA based on CSF3 (Hsa)
- apcs.3 (amyloid P component, serum gene 1): marker via orthology, IEA based on CRP (Hsa)
- LOC108646250 (complement C3): marker via orthology, IEA based on C3 (Hsa); IEA based on C3 (Rno)
- tnf (tumor necrosis factor): implicated via orthology, IEA based on TNF (Hsa) | marker via orthology, IEA based on TNF (Hsa)
- c3 (complement C3): marker via orthology, IEA based on C3 (Hsa); IEA based on C3 (Rno)
- mbl2 (mannose binding lectin 2): implicated via orthology, IEA based on MBL2 (Hsa)
- cat.3 (catalase, gene 3): implicated via orthology, IEA based on Cat (Rno)
- crp.1 (C-reactive protein, pentraxin-related, gene 1): marker via orthology, IEA based on CRP (Hsa)
- fn1 (fibronectin 1): implicated via orthology, IEA based on Fn1 (Rno)
- itgb3 (integrin subunit beta 3): marker via orthology, IEA based on Itgb3 (Rno)
- LOC105946938 (interleukin-1 beta-like): implicated via orthology, IEA based on IL1B (Hsa)
- il1b (interleukin 1 beta): implicated via orthology, IEA based on IL1B (Hsa)
- LOC100492966 (A.superbus venom factor 1): marker via orthology, IEA based on C3 (Rno); IEA based on C3 (Hsa)
- LOC100497762 (complement C3): marker via orthology, IEA based on C3 (Hsa); IEA based on C3 (Rno)
- tlr1 (toll-like receptor 1): implicated via orthology, IEA based on Tlr6 (Rno)
- sftpb (surfactant, pulmonary-associated protein B): marker via orthology, IEA based on SFTPB (Hsa), Sftpb (Rno) | implicated via orthology, IEA based on SFTPB (Hsa)
- tlr2 (toll like receptor 2): implicated via orthology, IEA based on Tlr2 (Rno)
- mpo (myeloperoxidase): marker via orthology, IEA based on MPO (Hsa)
- cat (catalase, gene 1): implicated via orthology, IEA based on Cat (Rno)

Further genes annotated to more specific terms (5):
ace, ada, ada.2, edn1, galc

Identifier: DOID:874
Synonyms: bacterial pneumonias; gram-negative pneumonia; pneumonia due to other gram-negative bacteria
Parent terms: is a pneumonia; is a Bacterial Lung Diseases
Child terms with annotated genes: aspiration pneumonia (6); Legionnaires' disease (3); Mycoplasma pneumoniae pneumonia (8)
